microRNA set: GO0005215 transporter activity
Species: Rattus norvegicus
Database: miEAA, miRWalk GO mature

microRNAs (6):
- rno-miR-485-5p
- rno-miR-292-5p
- rno-miR-9a-5p
- rno-miR-135b-5p
- rno-miR-30e-5p
- rno-miR-30a-5p
